Ear-patella-short stature syndrome
Homo sapiens, Orphanet rare diseases and associated genes

A rare microcephalic primordial dwarfism characterized by the association of bilateral microtia (severe hypoplasia of ear pinnae), absent patellae, short stature and characteristic facial features such as high forehead, micrognathism with full lips and small mouth, and accentuated nasolabial folds (smile wrinkles linking the nostrils to the labial commissure).

Identifier: ORPHA:2554
Parent terms: is a Microcephalic primordial dwarfism; is a Slender bone dysplasia; is a Patellar dysostosis; is a Branchial arch or oral-acral syndrome; is a Genetic branchial arch or oral-acral syndrome

Associated genes (7):
- CDC45 (cell division cycle 45): disease-causing germline mutation(s) (loss of function), PMID:27374770
- CDC6 (cell division cycle 6): disease-causing germline mutation(s) (loss of function), PMID:23516378 PMID:21358632
- CDT1 (chromatin licensing and DNA replication factor 1): disease-causing germline mutation(s) (loss of function), PMID:23516378 PMID:21358632
- GMNN (geminin DNA replication inhibitor): disease-causing germline mutation(s) (gain of function), PMID:26637980
- ORC1 (origin recognition complex subunit 1): disease-causing germline mutation(s) (loss of function), PMID:23516378 PMID:21358632
- ORC4 (origin recognition complex subunit 4): disease-causing germline mutation(s) (loss of function), PMID:23516378 PMID:21358632
- ORC6 (origin recognition complex subunit 6): disease-causing germline mutation(s) (loss of function), PMID:23516378 PMID:21358632
